Organism: Drosophila melanogaster
Source: Gene Ontology annotations
Aspect: cellular component
Evidence codes: IDA direct assay

Genes annotated directly (1):
- Ns1 (Nucleostemin 1): located in, IDA PMID:19710426

GO term: granular component
A structure found in the nucleolus, which contains nearly completed preribosomal particles destined for the cytoplasm.
Identifier: GO:0001652
Parent terms: is a cellular anatomical structure; part of nucleolus
